Organism: Homo sapiens
Source: DSigDB
Evidence: kinase inhibitor profiling, Roche panel

Targets (1):
- CDC7 (cell division cycle 7): Ki 12.5893 nM

Compound: Kinome_94
